Organism: Homo sapiens
Source: Harmonizome dataset ENCODE Histone Modification Site Profiles
Set type: histone modification site profile
Association: gene-histone modification site profile associations by modification of histone near gene in cell line
Measurement: histone DNA-binding by ChIP-seq

Genes (2163):
ARID1B, BTBD2, CDK8, ABAT, CCDC83, C15orf62, ADAT3, ODAD2, ATXN7L3, CCDC86, APOD, PGGHG, CAD, ARL10, AP1S2, CDH3, APLF, BFSP1, C11orf65, CDK2, CAPG, CALU, STMP1, ARNT, C9orf85,
AKR7A2, CFAP206, CENPF, AXL, BCR, AK4, ANKRD9, BAALC, ADA, AMIGO2, C8orf44, CDKN2A-AS1, CARD11, FIMP1, AKAP12, BZW2, ACAA1, ACO1, BTN2A1, C5orf24, CCAR1, ALG9, CD63, BSCL2, BSN-DT,
ATP2A3, CA13, CIMIP2C, CCNI, ATPAF2, AGO4, CEBPA, COA8, CERS5, C1orf21, B3GLCT, ARMCX3, BRF1, ANP32E, ASXL2, ALG10, ADGRB3, BORCS7-ASMT, BRMS1L, ATG10, CDKN1C, BMP6, CACNA1B, ALDH1L1, CDK17,
CDK2AP1, C10orf95, CDH26, CCNA1, ACKR3, CA14, CCDC71, DOCK8-AS1, ADAP1, RMP64, CCDC88C, ABCB8, CACHD1, CDC45, AP2A2, CCNJL, BIK, AJAP1, ABHD6, CENPS, BCL2L2-PABPN1, AFMID, BRCA1, ARL6IP4, CBFB,
ADAM32, CDKN2B, AARS1, BANP, ABHD4, AP4B1, ALKBH5, CFAP300, ANKRD53, AASS, RLIG1, CD160, MIX23, RAB5IF, ANP32A, AP3B2, AIFM1, ADAM8, ACER3, BICD2, ARL6IP1, BCAR1, APOLD1, RIOX1, BRINP2,
BOP1, CBR4, ANXA8L1, ADGRA2, CD24, C1QTNF2, ADGRF3, NOPCHAP1, CCDC146, CFAP210, CCDC181, C20orf144, AURKB, C6orf120, AIRIM, COQ8A, AGPAT2, CENPV, AK9, ARCN1, BZW1, GOLM2, C14orf39, ATP1B3, ACTRT3,
BLNK, RTRAF, CDNF, CDKN2AIP, PIERCE1, BCL11A, ALOX12, AMFR, AFTPH, ACO2, ATP5F1E, AMPH, C3orf80, BOK-AS1, ACSS1, AGO3, ACAT1, ATP11A, CIMIP6, CCDC186, ADH7, BBOF1, CCDC169, ACTN3, ACTR8,
ANXA3, CD109, APP, BLOC1S5-TXNDC5, CARINH, ATP6V0D1, C5orf34, ANKRD24, BSPRY, ANKRD34B, ANGPTL5, CCDC144BP, CEP164, BET1, C9orf50, ABHD12, CYREN, ASB13, ALKBH3, CCSER1, ZNG1C, CFAP77, ASTN2, ARVCF, CDC34,
ADAMTSL3, CDS2, BCS1L, ATP9B, APCDD1L, AVEN, ALDH2, C1orf53, ANKRD16, AHNAK2, ADAMTS5, ABL1, ARL3, C1QBP, BRI3BP, AHCYL2, DNAAF19, CEMIP, CENPB, AGPAT1, CDRT15P3, GET3, ATP5F1C, AKR1C1, AMD1,
CBX5, ARFGAP2, APOBEC3C, CCDC6, AZI2, BLCAP, ANGEL2, BRIX1, ANKRD20A8P, VPS35L, AKAP8, ALG11, C22orf46P, CASP7, BOLA3-DT, C1orf56, AKR7A3, A2ML1, CD320, CACUL1, BCAP29, CCNJ, CEP15, DNAAF8, CENPL,
CBARP, CFAP45, ARL14EP, CAMKK2, ABLIM1, INTS13, CCDC24, ARK2N, BIRC2, BTBD6, ASRGL1, KYAT3, CEP170, ALOX15B, AIG1, ANKRD46, BRI3, ACOT4, ATG12, ANKRD22, AK8, B4GALT6, CASD1, ALDH1B1, BLVRA,
ARMC7, CCDC3, BOLA3, ATP2A2, C18ORF21, BANF1, BMS1P4, ARHGAP4, ACADS, RMC1, ADRB1, ADAM10, ASIC1, CDC42EP2, ZNG1A, C22orf39, CDC40, ABCA5, CC2D2A, ANKRD40, AMZ2, AKR1B15, CEBPD, B3GALT6, AKIRIN1,
ACSL1, CCDC9, CELSR1, ADGRF1, CDK11A, ANKZF1, ARAP3, ADNP, CDIPT, ADGRL1, BTG1, BCDIN3D, CERKL, BCAS2, CCAR2, ACTR3, ACP2, C2orf15, BRMS1, NAXD, APOOL, APOL1, AKT1, ARSJ, C1orf122,
CCNO, CAMTA1, ABCA1, BMP2, AMOT, ARFGAP3, BTG3, APPL2, KNL1, AP3M1, CENPH, CEP162, BEGAIN, ATXN2, CDKN2D, CFAP263, SMIM29, CASP10, CEP89, APLP2, C19orf47, ACHE, BIRC6, CANX, NOCT,
LINC02908, CARD10, CCNE1, BRINP3, BUD13, C1QL4, ALAS1, ACTB, ATXN7L2, MAPDA, ACSL4, AP1S3, AKIRIN2, BGN, C2orf76, BIN3, CDK9, C15orf61, CCDC163, ACVR1, CCDC160, ARMCX2, CBLN3, CARD19, C11orf68,
ACP5, LIAT1, C8G, AP5M1, ADGRL2, CDCA2, ALOX5, BAZ1A, GPAT3, CCDC50, CDO1, C8orf44-SGK3, CDT1, ANKRD13D, CERK, C1orf50, ARHGEF11, A4GALT, TMEM250, ATP5MF, ABCC5, CAMSAP2, ASNSD1, CCDC28A, B4GALT4,
ARL4D, ABCA7, ARMC9, ASPSCR1, ANKRD65, BYSL, CCL20, B9D2, CENPE, ACSS3, ASB8, CAMK2G, CCDC124, APPL1, ANKS6, ASXL3, ADGRV1, CDK6, ABCD3, ATG4A, ANKRD20A5P, ARID2, CDC26, AJM1, ADH5,
ARMC5, CCDC15, LTAP1, B4GALNT1, BCL2L2, BOC, ATF1, ATP6V1B2, ATM, PRMT2IP, ANXA6, CDR2, ATP8A2, SNHG28, BCAS4, QTGAL, CDK1, CASC2, BAALC-AS2, CDHR1, CCDC102B, ABCC10, BBS7, CD302, CDH4,
BCL2L11, ARMC10, BMPR1A, ALKBH8, ANKRD45, AHSA2P, BST1, C12orf57, CFAP100, INAVA, CALM1, BCL10, ARL6IP6, BCL2L12, ATP5IF1, ACOT1, BMPR2, C9orf72, ASCL2, CCT6B, ACCS, ATP6V0E2, ANXA1, CCDC107, ACAD11,
ABCC13, CDYL2, B4GALNT3, ASH2L, BMP8B, BTBD1, ALS2CL, ARHGEF7, CALR3, CCSER2, ADRA1B, CCDC102A, ACTR1A, ACSS2, ASF1A, CDAN1, CAHM, C12orf60, CDIN1, CADPS, ZNG1B, CDCP1, C17orf58, ATXN10, BRK1,
CFAP161, ANKIB1, ANKS3, CCDC174, AMDHD1, TMEM268, ANKRD39, CCM2, CACTIN-AS1, GPR15LG, AP3B1, BMP3, VSIR, ASF1B, ACBD6, S1PR3, ADRA1D, ADM, CAPN10, AFF1, ARHGEF1, ARHGEF26, CDPF1, ANO8, ABHD5,
ADCY9, SELENOH, ZFTA, C17orf107, BMP8A, CFAP119, ASPHD1, C5orf63, CAMLG, RBIS, BACE2, ABT1, POLR1G, ARSI, ARPC1B, BICC1, ABHD13, SHFL, CDA, BBX, ARRDC4, CCDC34, BUB1, C1QL3, CBLL1,
BEND3, AGAP11, CEP97, C8orf58, BAD, SLF1, BCAR3, ARFRP1, CYBC1, AASDHPPT, CAPZB, CELF4, AEN, AIP, CCDC159, MACIR, ANKRD20A2P, CEP41, ATG3, C1orf116, ADD1, HDIP1, ATG13, C17orf100, APIP,
CFAP20DC, CD99L2, CDV3, CDKL4, CDHR2, CARD16, CCDC127, ALKBH1, AHCTF1, ADPRH, ARHGEF10L, ANKHD1, AEBP1, B3GNT7, AGGF1, MRNIP, AMACR, FMC1, ACTR3C, CCDC184, ANKRD13C, UQCC6, CFAP97D1, ACAD10, GPAT4,
ALDOA, CACNA2D3, ARHGEF19, ANKRD44, ATP8A1, ACOT8, SLIRP-OT1, CACNA1G, CASP2, CCDC28B, ALG2, ACIN1, CENPS-CORT, API5, ANAPC15, ANKUB1, ARIH2, AATF, CFAP68, BRINP1, APOL2, AP3D1, CCDC178, CCNYL1, ADAMTS7,
CAMK2N2, AAMP, CA7, AKAP11, CD14, ADGRG1, ALMS1, C1QTNF6, ADCY4, BHLHA15, GATD3, C6orf89, ADO, APOO, AUP1, BCL9L, ARMH3, CCDC59, CCDC157, GPRASP3, CDK7, ATP10D, ACAD8, ARHGAP17, POPDC1,
BPGM, CADM4, ADRA1A, ARHGAP42, CCDC180, ARF4, ALDH1A3, B3GALNT2, ABHD17C, ANAPC16, ARHGEF40, SHLD1, CEP120, CA8, ILRUN, ABCB6, ATAD2B, CEP83, CCR10, CCNB1, ANKRD37, CASP8AP2, TWNK, CAPN5, ATP5F1A,
AREL1, AARSD1, ABCC3, ARL5B, ANAPC11, BCL2L10, ADIPOR2, ANAPC2, ARID3A, C6orf141, ARMCX4, ASAP3, BTBD8, AMIGO1, ARHGAP19-SLIT1, C9orf78, BATF3, ADCK5, ARL9, ARFGAP1, C19orf53, BEX4, AKR7L, TIMM29, AP4E1,
CD8A, C11orf87, ALG3, C1orf74, CCDC175, B4GALNT2, BTRC, TSLIG2, HROB, BDP1, C1R, ATP10A, ANKRD33B, AKAP5, ARMC6, BMAL1, C17orf75, C2CD4B, CALR, ARHGEF18, ACSL3, AGPS, YJU2, CA5B, C19orf12,
CCDC112, CEP57L1, CAB39, ARSB, BLOC1S5, BCL7B, FAM241B, CFAP299, ATG5, SPMIP4, CERS1, ASL, BCL11B, B3GALNT1, INSYN1, BIN1, AGL, ATP6V1F, B3GAT3, CCNE2, TMEM267, ARF3, AOX1, BTF3, C2CD3,
ARHGAP5-AS1, B4GALT5, CDC42SE2, BAZ1B, FERRY3, ATP5MJ, CDK13, CASKIN2, ARID3C, SGF29, ABHD15, ANKS1B, ATP13A2, ARMCX5, BOD1L1, C4orf46, CFAP90, BORCS6, CARHSP1, CDON, ADPRM, WASHC3, CDKL3, CCDC85A, HPF1,
CACYBP, ATP8B3, CALCOCO1, CD81, B3GNT1, ADAMTS3, CACNA1S, COQ8B, AFG3L2, BHLHE41, ACTC1, ATP5PD, ARL13B, ATR, C3orf70, CENPW, ATRAID, ARID1A, CASC15, ANO2, CDC37, ADCK2, AZIN2, ANKRD12, AP2M1,
CCT3, ABHD11, CBR3, ADAMTS15, PGCKA1, ARHGAP5, CDCA4, ATP2B4, APC, ARHGAP20, CDC42BPB, BBS4, AVPI1, ACTG1, CDC6, B3GNT9, ADARB2, ARL1, FAM241A, BRWD3, ARHGAP18, ANKRA2, BRD3, AR, CCDC32,
ARPC5L, BMS1P1, C10orf88, AQR, DIPK2A, BCL6, ALPK1, AK5, CDC42EP4, ANKRD29, AMN1, C18orf32, CDADC1, ABCG4, CFAP276, CENPC, ARAP1, CEP295, CDKN2A, ATG2A, CASKIN1, CAB39L, ASNS, ARL5A, CCT6A,
CDC42BPG, SNHG32, ANAPC10, BTBD7, AFG3L1P, CCDC25, ATG2B, CEBPB, ABCF2, ARL6, DEUP1, ACBD3, ALG1, BCL7C, C16orf95, CBX4, ACOT12, ATXN7L1, CDH24, ADSL, HAPSTR1, CADPS2, ABRACL, BCORP1, ARHGEF37,
ARHGEF28, AFF4, CEP152, CCDC134, BAZ2A, C1orf216, CASZ1, ACOXL, CEP131, CCT5, BAP1, ARHGDIB, B3GNT4, DCPH1, C18orf54, ATP1A1-AS1, CEP19, ACTR5, CETN2, APBB3, CAPN15, CCNT1, BSG, ATF6B, AIFM2,
APRT, ATG4B, ARL2-SNX15, FIRRM, CDH23, AGO1, BMPER, C2CD4A, CCNDBP1, CBY3, CCDC66, ATG14, C1orf210, CHLSN, AGPAT3, ACADSB, APLP1, CA2, CAPN1, ALDH3A2, AKR1B10, CBFA2T2, ATP6V0B, FAM120A2P, CDCA7,
B4GALNT4, ATP5F1D, ADAMTS9, CES2, BHLHA9, BIVM, CCDC77, CETN4P, ART5, BIRC3, ATP6AP1, ARRDC1-AS1, ATF7IP2, B4GALT1, CEP170B, C1orf174, CC2D1B, BBS12, C1QL1, CCDC22, FNDC11, CDH1, BPTF, ATP5PF, CCDC85B,
CDR2L, BCCIP, BNC1, BEND5, CALCOCO2, ABCD4, CBX7, ALDH1L2, ATOH8, ACAA2, ARHGAP10, ACP1, AP1M2, CD274, C5orf15, ALDH18A1, ATP5ME, BANK1, ADAM15, AS3MT, CERS4, CCDC51, ARRDC2, CFAP221, BET1L,
ARHGAP11B, AKT2, NKAPD1, BBS5, CEMP1, ALAD, CCDC170, CENPBD1P, BFAR, CABCOCO1, ARF5, CDC42EP5, AVL9, RIMOC1, AMPD3, CAPNS1, CBL, CDK5R1, KCNJ5-AS1, ALX1, CETN3, ACYP1, ARF6, ANKK1, CD200,
CEP350, ANLN, ADGRG2, ATG16L2, AKT1S1, ANXA4, CCDC93, CDK10, CD40, ACER2, CDKL1, BSDC1, ACOT2, BTN3A2, CENPM, ARHGAP8, ANO9, REX1BD, CACNB4, TMEM266, BCAM, BACC1, CENPN, CPAP, CAST,
AGTPBP1, CAAP1, FAAP24, CACNB1, CARNMT1, ATP5MC1, AASDH, ALDH16A1, CCDC18, ABCA11P, ALDH7A1, AURKAIP1, CALCR, APCDD1, BRD8, SPOUT1, CEP70, ADAM28, C1RL, CDKAL1, AK1, ANAPC7, APMAP, CCDC110, CCDC69,
STUM, AARD, C15orf40, CAP1, AMER3, ADAT1, ATG7, CENPP, ATP13A4, CACNA1D, AIF1L, ANAPC1, PLEKHG7, ATF4, BMP1, BTN2A3P, CFAP46, ALG6, CDC20B, ANKDD1A, ABCA2, CCDC106, RTL10, BBS1, BEST4,
AUNIP, AKAP13, ARID5B, BRPF3, CATSPER2P1, ACP6, C11orf58, AVP, ARHGEF10, CDK11B, RPP38-DT, MISO1, PHAF1, ARSA, ANKLE1, ACSF2, CC2D1A, ARHGDIA, AACS, ATG4C, CIMIP5, GRK2, CAMK1D, CALCRL, C2CD2L,
CEBPG, BACH2, BACE1, CARS2, AVPR1A, AAR2, BID, AIDA, C2orf69, AMN, ADGB, ATP2C1, ANGEL1, ARMH4, BNIP3, ARNT2, BCL3, CA12, ACYP2, CAPS2, CAND2, CEP290, CALCB, CEP57, CEP78,
AZIN1, ATXN1L, ODAD1, C4orf36, CALML4, CAP2, ATMIN, CENPQ, ARFGEF3, ASB1, CACNB3, ADAMTS19, CENPT, AKAP8L, PCOTH, CATSPERE, RUSF1, CD82, CBS, ATG101, ARV1, BATF, CAT, ARID4A, BCL2L1,
RNF32-DT, B3GAT2, ATP5MG, ANKRD17, AHI1, CCNK, CBX6, ABI1, ARHGAP27, BCL2, CDC42BPA, ATP1A3, ACTMAP, AJUBA, CEP55, ANKRD28, CCDC171, ADSS2, ARIH1, AGMAT, CD151, ADAM23, APBA3, CCDC87, B9D1,
BNIP1, ATXN2L, ARGLU1, ARHGAP32, ANKRD18B, ABCB9, ARRDC1, C11ORF48, CCDC138, CDC42SE1, ASB7, CCDC150, ODR4, ODAD3, BCKDHB, ARPC2, ASB3, ATN1, BBC3, ATOX1, ANKS1A, ANO1, ATP6V1C1, BSND, C8orf33,
BNIP3L, CDIP1, CPLANE1, ARHGAP40, CCDC169-SOHLH2, CDK5, ATRNL1, C1GALT1C1, AIMP2, DMAC2L, ANKRD13B, ADCY5, C2CD2, ASPM, ABCB7, BBS10, ANAPC4, CCDC137, CDC42, CBX3P2, C3orf62, ANTXR2, BAX, BMS1, CARS1,
CDC25B, C3orf18, POPDC1-AS1, AGPAT5, ATP8B2, ABCD2, CABP1, CRYBG2, ARHGAP11A, ACD, BTN3A1, ARL6IP5, CCNT2, ACAT2, AP1S1, C5orf22, ACSF3, ACTR10, ABCC4, ARHGEF25, ADPGK, NICOL1, ARHGEF26-AS1, ANK2, AKR1A1,
CCDC136, C1orf220, ALDH5A1, DEPP1, CAPZA1, CCDC74B, CCDC61, BTBD3, BRAP, KYAT1, ATL1, ABHD17B, C2CD4D, CD58, CA9, C14orf132, CCBE1, CAMK1, ATP6V1G2, CCPG1, ABCB10, CFAP20, APOE, CCDC152, ARF1,
ANKH, CCDC142, AP4S1, AHSA1, BRF2, B4GALT3, BTN2A2, C1orf35, BUD31, ADAMTSL4, ANGPTL4, AP3S1, ADAP2, ATP8B5P, MTRFR, CALHM2, PALM2AKAP2, ASAH2B, ARPP19, ANKRD13A, YJU2B, C7orf25, C12orf56, AK3, BTD,
ALG14, C7orf57, C22orf23, KICS2, ABTB2, CALM3, CAPRIN2, ATP2C2, ATP6V1D, CABLES1, ASTE1, BAG5, BUB3, CARM1, C19orf73, ATAD5, BLOC1S1-RDH5, AKAP9, CD47, ADD3, CCND3, C1QTNF1, C1orf115, ABHD17A, ARHGEF17,
ACTL6A, ARSD, AQP11, ABLIM2, ANO5, MCUB, ABTB1, C16orf86, PRXL2C, CEP72, CENATAC, ALKBH2, AGPAT4, ARIH2OS, AVPR1B, BUB1B, AKIP1, ANTXR1, GON7, BICD1, BOD1, ANP32B, ATF5, CCDC14, C12orf43,
JHY, ATXN7, ARL4C, ARFGEF1, BTBD9, PAXX, BCAS3, ATL2, FSAF1, BRCA2, CDKL5, ATP1B2, CD74, AXDND1, ANXA11, ANKRD27, ACADVL, TRMO, AP1G2, BTN3A3, ALOX15P1, ADAT2, ANKRD49, ATIC, CDC20,
CDC7, ABHD8, DORIP1, EMSY, BTAF1, ARSG, ARL16, ARTN, ANKHD1-EIF4EBP3, ACTN2, BHLHE40, CELF6, ADRB2, CCDC43, ARRB2, CCDC185, AP5S1, BDKRB2, BBLN, ACOX1, CATSPERG, VPS50, AMPD2, CDKN3, AUH,
ATP1A1, BTBD10, ATG4D, ADCY1, SPACA9, ADRA2B, ABCC6, ARID5A, BEX5, CERCAM, SVBP, BRAT1, BMPR1B, CASP4, CCZ1, AEBP2, AMDHD2, APBB1, MAIP1, C10orf67, ATP5PB, BMP4, BCOR, BPHL, BEX2,
C14orf119, ADGRE2, ANKRD18DP, ARMCX5-GPRASP2, AP1B1, AP1G1, ACTA2, ANO6, ARPC5, CEPT1, ARHGEF16, C6orf132, CD9, CAPRIN1, BBIP1, AMOTL1, CCDC88A, ACTR2, CACNA1C, ADORA1, ATP7A, BAHD1, ARHGAP26, ASPHD2, CECR7,
CAPNS2, BRSK2, ANKRD10, ARPIN, CASP3, BPNT1, BLOC1S2, HIKESHI, CDCA3, AKTIP, NDUFAF8, ADAR, ANKRD11, ASB16-AS1, BCL6B, C1orf159, ADPRS, C20orf96, ANKRD18A, ADIRF, CACNA2D1, CCDC92, ARMC8, AAMDC, CCDC62,
ACLY, BAG4, ANKRD36, ABHD2, CAMTA2, CFAP184, BNC2, FAM174C, ACADL, B2M, AGBL2, ABI2, ALDOC, APH1B, CCT4, ATP6V0C, ACTR3B, CD44, CEP192, C8orf48, ABHD14A-ACY1, WDCP, CEP95, CCDC13, C11orf96,
C21orf91, ANXA7, AFF2, ARPC4-TTLL3, B4GALT2, METTL26, APOC1P1, CDC27, CCDC68, BCO1, CDK2AP2, TOP6BL, CAV2, C14orf93, C12orf75, BAIAP2, ATP8B1, CAPN7, AP5Z1, ADGRG6, ASB6, BMERB1, ACTL10, ADM5, ANKRD35,
ADGRF4, ANKFY1, C2CD5, AANAT, COXFA4L3, BCKDK, AREG, APEX1, CCZ1B, C6orf118, ANKRD20A11P, ACSL6, CDK20, ASCC3, ATRN, ARL5C, BMF, ASS1, ATF3, CFAP298, SPMAP1, ABHD14B, BIRC5, ADAMTSL1, APOM,
ABHD1, AGO2, ARHGAP29, ARID4B, ARSK, ARFIP1, AFAP1L2, CA11, PEX39, CAPZA2, CDK18, LINC02693, MICOS13, CDC37L1, CBLN1, C19orf33, CD2BP2, ATP7B, CCT7, CEBPZ, ACTR1B, CCDC148, CA3, ANO10, ADAM22,
CCDC120, ATAD3A, ARHGAP22, ABHD10, AAAS, CCDC38, CBY1, ACVR1C, AURKC, ADGRB2, C21orf58, CBR1, BICDL1, ACY3, ATG16L1, NCBP3, CCDC74A, ATRIP, CEP85L, B4GALT7, CC2D2B, C9orf40, CCDC177, CEP104, AFAP1,
CCNL1, BABAM1, ALKBH6, ARHGAP12, AHCYL1, ACOT7, AQP4-AS1, BLVRB, ATF2, CENPA, CDC14B, ADCK1, CCDC121, CDC14A, CACNB2, ANTXRL, AHDC1, CASP8, BMAL2, ATP6V1A, BTF3L4, ATP13A1, AOPEP, ACAD9, CDC25C,
ALG12, ALG10B, MYG1, BEND6, C1D, BKGD, BRCC3, ALKBH7, AMER1, ADI1, CDKL2, CCNA2, APAF1, ATAD1, CACFD1, ATOH7, MOSMO, CBX3, CCNH, LINC03040, BSN, ARPC3, CARF, CDC42EP1, ADHFE1,
XTBD1, VMA22, ATP2A1, TMEM121B, CCDC126, ALCAM, ADAM19, IFTAP, ANAPC13, ZNF22-AS1, ATXN1, APEX2, ARL2, ATL3, BORCS7, CD72, ADGRA3, ARHGEF2, DEMA1, ADCY6, ALDH1A2, ANKRD52, CZIB, BLMH, CCDC78,
CCP110, ANKRD50, DNAAF9, ARHGEF12, AGAP1, CDH11, ARHGEF39, ADK, CENPU, ADAMTS6, C3orf38, BCLAF1, ALS2, BORA, CACNG4, ASAH1, ATG9A, CCNL2, EPCIP-AS1, ACY1, CENPO, CDCA7L, BCKDHA, CCT6A3P, CCNG2,
AMIGO3, ADAM9, CCDC117, BRWD1, CCDC57, ARHGAP23, CABYR, APEH, ADISSP, GRK3, ARMC2, BOLA1, CCDC39, ACADM, ANKRD19P, AXIN2, CLBA1, CCDC167, ATRX, ATF7IP, C1GALT1, ASCC1, ANKAR, BLOC1S6, ARFGEF2,
FAAP100, ASAP1, ABL2, AGTRAP, CCNC, CDC73, ASGR1, AXIN1, APOBEC3G, ARHGAP24, ADRA2A, ABCC1, ATF7, ASAP2, CD59, ANG, CDK19, CDC123, ATP5MC3, C19orf25, C16orf46, ACBD5, CCND2, AAGAB, BTC,
CFAP418, ARMCX6, ANOS1, CCDC82, CADM2, ARG2, CDH2, C11orf71, ALG5, ATP6AP2, BARX2, CCDC9B, APOBEC3F, CELSR3, ADRA2C, ARMCX1, ASPH, ACVR2A, INTS15, ARL2BP, ALYREF, CDKN1A, ACTR6, SAMTOR, BAIAP2L1,
BCL2L13, ALG8, CABIN1, BLOC1S4, BAZ2B, DMAC2, BRPF1, ARHGEF3, AP4M1, ANKEF1, ANKRD26, CFAP95, ATP5MF-PTCD1, ARID3B, ARHGAP19, CAGE1, ARPC1A, ACBD7, APOA1, ACOT13, ATP6V0CP3, APH1A, ANAPC5, ARRB1, CEP85,
CFAP410, CDKN2C, BABAM2, CALM2, BLZF1, AP2B1, ACTN1, SPINDOC, CDK16, CEP68, CERS2, CAMKK1, CAV1, CCT6A2P, B3GNT3, CLMB, CCS, BCL9, ATE1, CENPI, CAMSAP3, TRAPPC14, BAG2, CBX1, ATAD2,
CALD1, BMI1, AIMP1, C9orf163, ALG13, CD164L2, ARL17A, ABCD1, AKAP10, AMZ2P1, ANKRD34A, BRWD1-AS1, APBB2, C6orf62, ABCE1, CCDC42, MTNAP1, CCDC40, ALOX12P2, MTRES1, CAMSAP1, C11orf24, ABCF3, CDC5L, ARHGAP44,
C19orf44, BMP2K, CARD8, CASP9, CEP126, AGBL5, BRD1, AURKA, CCDC60, LY6S-AS1, MIR1915HG, CAPS, AGBL3, CEP135, CDK5RAP2, ARHGAP1, ARHGAP21, CELSR2, ANXA2R, CCT2, ADORA2B, ARL8A, ASXL1, BASP1, ARHGAP33,
ANKRD31, ANKRD30BL, SPRING1, C3orf52, ABCA17P, AK7, CDC16, CDK12, ARHGAP31, ATP6V0A2, ADGRE5, CAMK2D, BAG3, CASP6, AQP3, ASCC2, CEP44, CASC3, BLM, AFAP1L1, CSTPP1, BAG1, BRD9, BOK, ATP6V1G1,
CDKN2B-AS1, CEP250, ANKRD20A4P, BDNF-AS, C1orf198, ANK3, ATP6V0A1, CFAP43, CATSPERD, ARPIN-AP3S2, ATP12A, C4orf33, CDK5R2, ARRDC3, CCNB1IP1, ARL15, CFAP44, CFAP65, ACAP3, ADGRD2, ACSM3, ADAM12, CCDC80, PAK6-AS1, CRYBG1,
BICDL2, CCNG1, ADM2, B3GNT8, BNIP2, ERG28, CD164, ANKMY2, ATP9A, C9orf43, ABO, CBX2, ANKRD54, AGR2, LINC02875, CDC23, C2orf42, DNAI7, CERS6, DGLUCY, BBS9, ACVR1B, ALDH6A1, YWHAH-AS1, ATAD3B,
CABLES2, C5orf52, CCDC7, CD276, BEAN1, ARMH1, CHCT1, B3GALT4, AMMECR1L, CAND1, AP3S2, BCAT2, CCDC12, CDH13, ATXN3, AAK1, ARL4A, BAK1, CCDC144CP, ADAMTS9-AS2, ANKRD20A3P, ABTB3, CBX8, CDCA5, C11orf52,
ARFIP2, ANKRD6, C2orf68, CANT1, NAXE, AKR1E2, LINC02872, BTG4, TEDC1, C6orf52, AHR, ANGPT1, ABHD3, AGFG1, ATP6V1H, AADAT, C8orf76, C8orf34, BECN1, CDK5RAP3, ATP11B, ARL8B, ARAP2, ADAMTS1, BRIP1,
AGK, CCDC97, ATXN7L3B, CDC25A, BCAT1, CEP63, APOBEC3B, AKR1B1, EPOP, ATP5F1B, CAMKMT, ANKRD63, AP1M1, LINC02897, AGAP3, C1orf52, CEP76, ALDH3A1, BNIPL, BLOC1S3, AARS2, ADARB1, ATP6V0E1, ABCG2, CEP112,
ARMC3, ABCA12, ANKRD36B, APPBP2, CCT8, CD38, BCAP31, ATP6V1C2, BAHCC1, B3GNT5, CDH6, ADAM17, AP1AR, CACTIN, CCDC122, BCL7A, ACE, CCDC71L, C11orf91, ANXA2, ADCY3, CBLB, CCSAP, CCDC47, ARPC4,
ATP5PO, CAMK2N1, IRX2-DT, ACOT9, ACAP2, ARMC1, ALKBH4, AP3M2, CD1D, APTX, BAMBI, TLE5, HDHD5-AS1, C12orf42, B3GNT2, TEDC2, CD83, AGFG2, QNG1, ABLIM3, ABI3BP, BRME1, ACTN4, ADRM1, CAMK4,
ZNG1E, CD68, ANKLE2, CDK4, TRIR, APOC1, ALDH9A1, BARD1, AMOTL2, CARD6, CCNB2, CD46, BLOC1S1, ABHD18, CA10, BBS2, ACVR2B, CCDC8, BDH2, CFAP36, ACOX3, AIFM3, AGBL4, ALOXE3, ADIPOR1,
CDH15, CCDC90B, CASK, ANXA5, ACBD4, ABHD14A, ATP1B1, CCND1, BROX, AKAP7, ADAMTS17, ASH1L, CBLC, APLN, ATPAF1, C8orf82, APBA1, CENPK, C1RL-AS1, AHNAK, AUTS2, BRAF, CADM1, CCDC85C, C2CD4C,
AK2, ACACA, AGRN, ADSS1, AP2S1, AP2A1, CD2AP, C19orf48P, ADNP2, DRC2, CDC42EP3, CDK5RAP1, ADAMTSL5, ATP6V1E1, CCNI2, ARHGAP6, CDKN1B, ARAF, ABCA3, ATF6, CDCA8, ALDH4A1, CA5BP1, AGA, APOL6,
AKAP1, CDH7, ANKRD42, ATP5MC2, BTG2, BDNF, ANKMY1, LINC02913, CELF1, CDS1, BRD7, CD55, CCNF

Set: H3K4me3_bronchial epithelial cell_hg19_1
